Gene set: monoacylglycerol catabolic process
Species: Homo sapiens
Database: Harmonizome dataset GO Biological Process Annotations 2023
Link: http://amigo.geneontology.org/amigo/term/GO_0052651
Set type: biological process
Association: gene-biological process associations from curated gene annotations
Measurement: association by literature curation

Genes (7):
ABHD12 ABHD12B ABHD16A ABHD16B ABHD6 FAAH MGLL
